Organism: Rattus norvegicus
Source: Rat Genome Database disease ontology annotations
Evidence codes: ISO sequence orthology

Genes annotated directly (2):
- Cdc45 (cell division cycle 45): ISO from ClinVar PMID:28492532
- Ar (androgen receptor): ISO from ClinVar PMID:10221692

Disease: Androgen Insensitivity Syndrome due to Coactivator Deficiency
Identifier: DOID:9003555
Parent terms: is a androgen insensitivity syndrome
